Organism: Mus musculus
Source: miEAA, KEGG mature

microRNAs (110):
mmu-miR-3071-5p mmu-miR-466c-3p mmu-miR-125b-1-3p mmu-miR-27b-3p mmu-miR-665-3p mmu-miR-7078-3p mmu-miR-669k-3p mmu-miR-24-3p mmu-miR-1195 mmu-miR-292a-5p mmu-miR-328-3p mmu-miR-3097-3p mmu-miR-669c-3p mmu-miR-3064-5p mmu-miR-1a-3p mmu-miR-466m-3p mmu-miR-669b-5p mmu-miR-883b-5p mmu-miR-770-5p mmu-miR-136-5p mmu-miR-425-5p mmu-miR-7116-3p mmu-miR-9-5p mmu-miR-673-5p mmu-miR-802-5p
mmu-miR-532-5p mmu-miR-335-3p mmu-miR-466p-3p mmu-miR-362-3p mmu-miR-590-3p mmu-miR-149-5p mmu-miR-466g mmu-miR-670-5p mmu-miR-5123 mmu-miR-362-5p mmu-miR-5098 mmu-miR-1192 mmu-miR-129-5p mmu-miR-541-5p mmu-miR-335-5p mmu-miR-125a-5p mmu-miR-3473c mmu-miR-511-5p mmu-miR-329-3p mmu-miR-6951-3p mmu-miR-544-3p mmu-miR-466q mmu-miR-139-5p mmu-miR-351-5p mmu-miR-767
mmu-miR-466f-3p mmu-miR-181a-5p mmu-miR-298-5p mmu-miR-125b-5p mmu-miR-3961 mmu-miR-290a-5p mmu-miR-669h-3p mmu-miR-1950 mmu-miR-1896 mmu-miR-344c-3p mmu-miR-1b-5p mmu-miR-509-5p mmu-miR-5125 mmu-miR-717 mmu-miR-669f-3p mmu-miR-10b-5p mmu-miR-495-3p mmu-miR-190a-5p mmu-miR-338-3p mmu-miR-344-3p mmu-miR-15a-5p mmu-miR-7b-5p mmu-miR-1199-5p mmu-miR-876-5p mmu-miR-3966
mmu-miR-129-1-3p mmu-miR-301b-3p mmu-miR-27a-3p mmu-miR-34b-5p mmu-miR-804 mmu-miR-706 mmu-miR-5135 mmu-miR-3085-3p mmu-miR-207 mmu-miR-7013-3p mmu-miR-30e-5p mmu-miR-10a-5p mmu-miR-466i-3p mmu-miR-3058-5p mmu-miR-337-3p mmu-miR-466b-3p mmu-miR-1904 mmu-miR-5120 mmu-miR-1298-5p mmu-miR-3089-5p mmu-miR-1892 mmu-miR-28a-5p mmu-miR-709 mmu-miR-467f mmu-miR-129-2-3p
mmu-miR-669d-5p mmu-miR-340-5p mmu-miR-339-5p mmu-miR-505-3p mmu-miR-126a-5p mmu-miR-466o-3p mmu-miR-223-3p mmu-miR-186-5p mmu-miR-3104-3p mmu-miR-5119

microRNA set: Spliceosome
